# ZNF267 (zinc finger protein 267)

Organism: Homo sapiens
Source: ChEA3 tissue library, all tissues
Content: genes co-expressed with the factor in samples of this tissue

Co-expressed genes (300):
BACH1, SAMSN1, TLR2, TRAF1, PELI1, LYN, NCF2, NFKB1, PIK3R5, RNF19B, TLR4, LCP1, TNFAIP8, CCRL2, GBP2, NFKB2, USP12, PIK3AP1, NOD2, STX11, CCR5, NAMPT, CYBB, GPR132, SOD2,
NFKBIE, TLR8, GPR84, BCL2A1, CTSS, ADGRE2, LACTB, CCR1, DOCK2, DUSP5, ZC3H12A, PARP14, STK4, DDX60L, NCKAP1L, AQP9, CD274, TLR1, USP15, TNFRSF1B, LCP2, PLEK, PLAUR, CD80, HAPSTR1,
IRAK2, CXCL8, PTPRC, LIPN, TNF, TREM1, TNIP1, SLC15A3, AMPD3, TLR6, DUSP2, ICAM1, LAPTM5, RELB, MSC, TNFAIP2, LITAF, EMILIN2, FAS, LILRB2, HCK, NPL, LAP3, SLAMF1, MX2,
NAMPTP1, C5AR1, PLEKHO1, PIK3CG, ZNFX1, GNA13, SAMD9, CLEC4E, ADORA2A, ACTR3, CD40, CHST11, DOCK8, MYO1G, SLAMF7, SLC12A6, PTPRE, NINJ1, IRF4, N4BP1, GK, SMCHD1, PLEKHO2, REL, CD48,
PILRA, SUSD6, RNF149, ITGAX, ACSL1, CSF2RB, FLVCR2, LILRB1, IL10RA, C3AR1, APOL6, TREML4, PLXNC1, CD53, MXD1, IL1B, CD86, LY96, IRF5, CD300E, IL1RN, CFLAR, CLEC7A, SLC43A2, COXFA4L3,
RESF1, AOAH, MOB1A, P2RY10, CYTIP, EHD1, IFIH1, HCLS1, RASSF5, CYLD, SQOR, THEMIS2, TFEC, TAP1, OGFRL1, LILRB4, SIGLEC9, GBP1, MCL1, CD83, CXCL3, KIAA0040, NR3C1, AC013444.1, MMP19,
PTGS2, AC013264.1, WIPF1, IL6R, RUNX3, DSE, NLRP3, IGSF6, LY75, CMTM6, TRIM25, PIM3, IFI30, TANK, CD84, ETV3, HCAR2, LRRK2, SOCS3, CD68, GADD45B, BAZ1A, CASP5, CYTH1, IRF1,
NIBAN1, IRAK3, YTHDF3, PTAFR, GBP5, RP2, EVI2A, EPSTI1, KMO, GPCPD1, CCL3L3, PLA2G7, OLR1, IFNGR2, MYO9B, ATP13A3, ADPRH, TRIM22, OAS2, GBP4, OASL, IER3, LHFPL2, DHX58, AKAP13,
RELT, DMXL2, ADGRE1, SSH2, MCOLN2, LILRA3, LILRB3, TET2, KDM7A, RASSF2, SNX10, GCH1, NBN, FCGR2B, GPR65, NFKBIZ, CCL3, DOCK11, ELF4, STAT5A, VAV1, CH507-9B2.1, IL15RA, CASP4, DOCK10,
PPTC7, MAP3K2, NLRC4, FGR, PIK3R6, TIFA, PTPRJ, TSPAN33, IL21R, MS4A7, SOCS1, CTSZ, MPEG1, TMEM154, NAP1L4P1, ARAP2, CMPK2, LYST, EVI2B, TRIM21, PFKFB3, ZNRF2, SORL1, TICAM1, IL10,
CYB5R4, DENND5A, SERPINB2, FPR2, TNFSF9, MAP3K8, MX1, GM2A, IFIT3, HECA, KDM6B, CSRNP1, STAT1, BTG2, RSAD2, VNN2, IER5, LILRA6, ATP6V1B2, CSGALNACT2, CTSL, SLC6A6, SP3, CEBPB, CLEC4D,
WASHC4, ARHGAP30, GCA, HIVEP1, RILPL2, RAB8B, OSCAR, IFNGR1, NCF1B, ANKRD33B, PTPN1, CD300LB, RP11-488L18.4, DTX3L, KYNU, CR1, JMJD1C, CASP1, BCL3, IL17RA, SP140, IFNAR2, PTPN6, B3GNT2, RNF144B
